regulatory RNA binding
Mus musculus, Gene Ontology annotations

Binding to a small regulatory RNA, a short RNA (usually 50-200 nt long) that is either independently transcribed or processed from a longer RNA by an RNAse enzyme.

Identifier: GO:0061980
Parent terms: is a RNA binding
Child terms with annotated genes: piRNA binding (8); siRNA binding (11); miRNA binding (42)
Aspect: molecular function
Evidence codes: IEA electronic annotation

Genes annotated directly (1):
- Dicer1 (dicer 1, ribonuclease type III): enables, IEA

Further genes annotated to more specific terms (56):
- Pou5f1 (POU domain, class 5, transcription factor 1)
- Spout1 (SPOUT domain containing methyltransferase 1)
- Zc3h12a (zinc finger CCCH type containing 12A)
- Ddx21 (DExD box helicase 21)
- Mecp2 (methyl CpG binding protein 2)
- Gm10768 (predicted gene 10768)
- Gm15290 (predicted gene 15290)
- Rbm10 (RNA binding motif protein 10)
- Piwil1 (piwi-like RNA-mediated gene silencing 1)
- Socs3 (suppressor of cytokine signaling 3)
- Trim71 (tripartite motif-containing 71)
- Mir484 (microRNA 484)
- Pnpt1 (polyribonucleotide nucleotidyltransferase 1)
- Zc3h7a (zinc finger CCCH type containing 7 A)
- Zfp697 (zinc finger protein 697)
- Fmr1 (fragile X messenger ribonucleoprotein 1)
- Ybx1 (Y box protein 1)
- Fgfr3 (fibroblast growth factor receptor 3)
- Ago4 (argonaute RISC catalytic subunit 4)
- Tex19.2 (testis expressed gene 19.2)
- Piwil2 (piwi-like RNA-mediated gene silencing 2)
- Zc3h7b (zinc finger CCCH type containing 7B)
- Ago2 (argonaute RISC catalytic subunit 2)
- Prkra (protein kinase, interferon inducible double stranded RNA dependent activator)
- Arb2a (ARB2 cotranscriptional regulator A)
- Sox4 (SRY (sex determining region Y)-box 4)
- Tlr9 (toll-like receptor 9)
- Mov10l1 (Mov10 like RISC complex RNA helicase 1)
- Hnrnpa2b1 (heterogeneous nuclear ribonucleoprotein A2/B1)
- Hnrnpa1 (heterogeneous nuclear ribonucleoprotein A1)
- Ago1 (argonaute RISC catalytic subunit 1)
- Elavl1 (ELAV like RNA binding protein 1)
- Qki (quaking, KH domain containing RNA binding)
- Hnrnpu (heterogeneous nuclear ribonucleoprotein U)
- Tut7 (terminal uridylyl transferase 7)
- Tut4 (terminal uridylyl transferase 4)
- Piwil4 (piwi-like RNA-mediated gene silencing 4)
- Tex19.1 (testis expressed gene 19.1)
- Sox2 (SRY (sex determining region Y)-box 2)
- Ago3 (argonaute RISC catalytic subunit 3)
- Pum2 (pumilio RNA-binding family member 2)
- Rbm4 (RNA binding motif protein 4)
- Mdrl (mitochondrial dynamic related lncRNA)
- Kcnq1ot1 (KCNQ1 overlapping transcript 1)
- Tarbp2 (TARBP2, RISC loading complex RNA binding subunit)
- Zfp346 (zinc finger protein 346)
- Cnot7 (CCR4-NOT transcription complex, subunit 7)
- Mbd2 (methyl-CpG binding domain protein 2)
- Dhx9 (DExH-box helicase 9)
- Tlr7 (toll-like receptor 7)
- Lin28a (lin-28 homolog A)
- Matr3 (matrin 3)
- Pum1 (pumilio RNA-binding family member 1)
- Mir361 (microRNA 361)
- Zc3h10 (zinc finger CCCH type containing 10)
- Rc3h1 (RING CCCH (C3H) domains 1)
